Cl-Apb CTD 00002758
Homo sapiens, Enrichr library DSigDB

Set type: genes related to a drug: targets, kinase assay hits, perturbation signatures and literature links
Resource: http://tanlab.ucdenver.edu/DSigDB/DSigDBv1.0/

Genes (15):
DRD1, DRD2, DRD3, EHMT2, GFER, HSP90AA1, HTR5A, KCNH2, KDM4E, MLLT3, MPHOSPH8, SLC12A5, SMARCA2, STK33, TDP1
